GOBP_POSITIVE_REGULATION_OF_NITRIC_OXIDE_CGMP_MEDIATED_SIGNAL_TRANSDUCTION
Mus musculus, MSigDB 2026.2.Mm, GO biological process

positive regulation of nitric oxide-cGMP mediated signal transduction

Exact source: GO:0141150

Members (6):
Rln1, Scarb1, Kdr, Gucy1a1, Ddah1, Gucy1a2
